Organism: Rattus norvegicus
Source: miEAA, miRBase Seed family mature

microRNAs (1):
- rno-miR-193b-5p

microRNA set: GGGUUUU
